Phenotype: Aplasia/Hypoplasia of the nails
Species: Homo sapiens
Database: Human Phenotype Ontology gene annotations
Description: Aplasia or developmental hypoplasia of the nail.
Identifier: HP:0008386
Synonyms: Absent/hypoplastic nails; Absent/small nails; Absent/underdeveloped nails; Nail aplasia/hypoplasia
Parent terms: is a Abnormal nail morphology
Child terms with annotated genes: Small nail (191); Anonychia (72); Short nail (18); Aplastic/hypoplastic toenail (119)

Genes with this phenotype in their diseases (16):
- AARS1 (alanyl-tRNA synthetase 1): Trichothiodystrophy (ORPHA:33364, occasional)
- ATP6V1B2 (ATPase H+ transporting V1 subunit B2): Autosomal dominant deafness-onychodystrophy syndrome (ORPHA:79499, frequent)
- CARS1 (cysteinyl-tRNA synthetase 1): Trichothiodystrophy (ORPHA:33364, occasional)
- CCDC32 (coiled-coil domain containing 32): cardiofacioneurodevelopmental syndrome (OMIM:619123, 1/2)
- DBR1 (debranching RNA lariats 1): Trichothiodystrophy (ORPHA:33364, occasional)
- ERCC2 (ERCC excision repair 2, TFIIH core complex helicase subunit): Trichothiodystrophy (ORPHA:33364, occasional)
- ERCC3 (ERCC excision repair 3, TFIIH core complex helicase subunit): Trichothiodystrophy (ORPHA:33364, occasional)
- FIG4 (FIG4 phosphoinositide 5-phosphatase): Yunis-Varon syndrome (OMIM:216340, 22/24); Yunis-Varon syndrome (ORPHA:3472, frequent)
- GTF2E2 (general transcription factor IIE subunit 2): Trichothiodystrophy (ORPHA:33364, occasional)
- GTF2H5 (general transcription factor IIH subunit 5): Trichothiodystrophy (ORPHA:33364, occasional)
- MPLKIP (M-phase specific PLK1 interacting protein): Trichothiodystrophy (ORPHA:33364, occasional)
- NOG (noggin): brachydactyly type B2 (OMIM:611377, frequent)
- POLR3A (RNA polymerase III subunit A): Wiedemann-Rautenstrauch syndrome (ORPHA:3455, frequent)
- RNF113A (ring finger protein 113A): Trichothiodystrophy (ORPHA:33364, occasional)
- TARS1 (threonyl-tRNA synthetase 1): Trichothiodystrophy (ORPHA:33364, occasional)
- VAC14 (VAC14 component of PIKFYVE complex): Yunis-Varon syndrome (ORPHA:3472, frequent)

Further genes annotated to more specific terms (256):
CRKL, WLS, PPM1D, LRP4, GTF2IRD1, NPM1, DKC1, COL11A2, TBX3, HYAL2, ZIC3, ELN, TELO2, TFAP2A, DPH1, HOXC13, ZBTB20, SMARCAD1, POP1, FTO, KCNH1, NEUROD2, RFC2, JUP, EZH2,
SIAH1, TBX4, KIF15, USB1, RTEL1, WASHC5, ACTL6B, PLAGL1, NPR2, BHLHA9, PPP2R5D, SMARCA2, ADAMTSL2, WNT7A, PTBP1, ZNF462, GLI1, EIF5A, COL11A1, HRAS, GNAO1, TERC, ERI1, DSP, ALG3,
DOCK6, NOTCH2, PIGA, BICRA, RLIM, CDKN1C, BUD23, GTF2I, IGF2, COL17A1, RSPO4, SLC25A22, LIMK1, PRKACA, DST, PRR12, MEG3, PIGN, TSPAN7, IFT140, WRAP53, CLIP2, PIGW, GPC3, RBPJ,
RPS6KA3, HMGA2, ARID1A, FRAS1, PPP1CB, NECTIN4, DHX37, MBTPS2, B3GALT6, CWC27, TRIM8, TBC1D24, APC2, FBXO28, TWIST1, PARN, AFF4, ARHGAP31, APC, TCTN3, SUZ12, PIGQ, PRKACB, CPT2, PGAP2,
GRHL2, BCR, CDH1, GJB6, CASK, STX1A, SCN2A, OTUD5, ODC1, DPF2, METTL27, ACD, SLC32A1, RMP64, STAMBP, RIPK4, FGFR2, EIF4H, KMT2D, ARID1B, IFT43, DMXL2, SET, SPEN, SLC35D1,
SOX4, PEX2, VPS37D, TYMS, PTDSS1, TP63, TMEM270, FLNB, NHP2, PIGO, KCNA1, FKBP6, EED, FGFR1, PLEC, SMARCE1, NOP10, CDIN1, LAMC2, MED16, PIGL, ARID2, PIGY, ALOX12B, DOT1L,
BAZ1B, SLC25A24, TRRAP, GPC4, NSDHL, TERT, KCNN3, ITGA6, RAF1, SHANK3, MCTP2, GTF2IRD2, RSPO1, POLR1A, HUWE1, TBL2, CCDC22, ROR2, WDR73, POC1A, ZMPSTE24, DLL4, EVC, CDKL5, EBF3,
SMARCA4, PIGF, ACTG2, SIK1, DLK1, WNT10A, CACNA1E, CTNNB1, GRIN1, TWIST2, LMNA, UBAP2L, RNU5B-1, HEPHL1, MLXIPL, SOX11, EVC2, MMP1, IHH, PIGV, DPH2, SHOC2, NSD1, ATP6V0A2, LGI1,
ITGB4, NOTCH1, MSX1, DYNC2LI1, ATP2A2, EOGT, SOX9, PLAG1, DPYSL5, NCF1, ZMYM2, SMARCB1, PIGB, DNAJC30, DPYD, DNAJC21, KRT5, ZFX, FOSL2, PIGP, BMPER, CTC1, KDM1A, HOXA13, SHOX,
KRT14, TOMM7, LMX1B, MAPK1, RTL1, VPS35L, LAMA3, SCO2, CKAP2L, INPPL1, RERE, PORCN, SMARCC2, CENPT, PGAP3, GRM7, TMEM222, SCN1B, PNKP, HYMAI, SMARCD1, ALOXE3, RBBP8, IFT122, LAMB3,
ALG12, COL7A1, ARX, GDF5, TINF2, RHOBTB2
